Set: IRX4
Species: Homo sapiens
Database: Harmonizome dataset MotifMap Predicted Transcription Factor Targets
Description: iroquois homeobox 4.  (NCBI Entrez Gene Database, 50805)
Set type: transcription factor
Association: target gene-transcription factor associations predicted using known transcription factor binding site motifs
Measurement: association by computational motif search

Genes (13):
- ANKRD13A (ankyrin repeat domain 13A)
- CXCR4 (C-X-C motif chemokine receptor 4)
- DNAJC1 (DnaJ heat shock protein family (Hsp40) member C1)
- TRIQK (triple QxxK/R motif containing)
- OPN5 (opsin 5)
- ZEB2 (zinc finger E-box binding homeobox 2)
- PLCB4 (phospholipase C beta 4)
- ST7L (suppression of tumorigenicity 7 like)
- KRT222 (keratin 222)
- NKTR (natural killer cell triggering receptor)
- NFYC (nuclear transcription factor Y subunit gamma)
- SENP8 (SUMO peptidase family member, NEDD8 specific)
- DIMT1 (DIM1 rRNA methyltransferase and ribosome maturation factor)
